Organism: Homo sapiens
Source: Enrichr library DepMap CRISPR GeneDependency CellLines 2023
Set type: genes whose CRISPR knockout reduces the fitness of a cancer cell line
Resource: https://depmap.org/

Genes (411):
AASDHPPT ACOX1 ADAM11 ADRM1 ADSS2 AIFM1 ALDH18A1 ALG10B ALG6 ALG8 ANKRD49 APC APEX2 ARF1 ARHGAP29 ARHGEF7 ARID2 ASCC3 ATIC ATP5MC2 ATP5MG ATXN10 AUP1 AXIN1 BAG6
BARD1 BAZ1B BCAP31 BET1 BOLA3 BRAT1 BRCA1 BRCA2 BRD2 BRD7 BRMS1 BRPF1 BTAF1 C17orf58 C19orf25 C1QBP CA5A CALM1 CAMLG CAND1 CASC3 CBLL1 CC2D1B CCDC12 CCNC
CCNJ CDKAL1 CEBPB CENPX CFAP144 CFAP57 CHTF8 CIP2A CKAP2L CNEP1R1 CNOT11 CNOT2 CNOT9 COA7 COASY COG4 COIL COX10 COX6B1 COX8A CPAMD8 CRK CRYGD CSDE1 CTAGE9
CTDNEP1 CYP4X1 DCAF6 DCP2 DDN DERL2 DHX35 DICER1 DIPK1A DLST DNAJA1 DNLZ DOCK6 DOLK DPM1 DPM3 DPY19L2 DUXA E2F3 EAF1 EDC4 EEFSEC EFR3A EGFR EHMT2
EIF3K EIF3L ENDOG ENO1 ERCC1 EXOC2 EXOC8 FAAP100 FAAP24 FAF2 FAM25A FAM50A FANCA FANCC FANCD2 FANCE FANCI FANCL FANCM FBLIM1 FKBP9 FOSL1 FUBP1 FUS GAB1
GATAD2A GCN1 GET1 GLRX5 GNPNAT1 GOLGA6B GOLGA8M GOLGA8R GON4L GPI GRHL2 GRK2 GUCA2A H2BC26 H4C1 HEXIM1 HK2 HNRNPA1 HNRNPF HSD17B4 HSF1 HUS1 IER3IP1 ILK IMPDH2
INHBE INPP5K INTS10 INTS13 INTS14 IPPK IRF2BP2 ISCA1 IST1 ITGA3 ITGB1 ITPK1 JMJD6 JUN JUNB KATNB1 KDM8 KIF14 KIF22 KLF5 KMT2A KMT2D KPNA2 KRABD5 KRAS
LANCL2 LARS2 LENG8 LGALS9 LIG1 LRRC57 LRRC75B LSM12 LURAP1 MANF MARCHF5 MARCHF6 MARK2 MAST2 MBOAT1 MBTD1 MCMBP MEAF6 MEMO1 MEN1 METTL17 MGAT1 MKRN1 MRE11 MROH7
MRPL24 MRPL58 MRPS27 MRPS35 MRPS9 MSL1 MT2A MTA2 MYBL2 MYO1H MZT2A NAA35 NACA2 NAMPT NASP NCOA6 NPEPPS NR2C2AP NRDC NSMCE1 NSMCE2 NSRP1 NSUN4 NUP58 OR1E2
OR4A5 OR4C46 ORC3 OST4 PALB2 PAQR6 PARS2 PBRM1 PCNP PCNX3 PDCL3 PDZK1IP1 PEX1 PEX10 PEX11B PEX2 PEX26 PEX6 PGM3 PGP PHF12 PHKG1 PIAS4 PIGC PIGL
PNISR POLR1D POLR1G PPARG PPHLN1 PPP2R2A PPP6C PPP6R3 PRCC PRKRIP1 PRPF39 PRRC2A PRUNE1 PSMG1 PSPH PSTK PTAR1 PTBP1 PTCH2 PYURF RAB10 RAB18 RAB6A RAB7A RAC3
RAD51B RBM10 RBSN RELA RER1 REV3L RFK RFWD3 RGPD4 RMI2 RNASEH2A RNASEH2C RNF123 RNF168 RNH1 RPE65 RPRD1B RRAGA RSRC2 RTRAF SAMD4B SAP130 SCAF1 SCYL1 SDHAF1
SDHB SELENOT SEPHS2 SEPSECS SEPTIN14 SETD2 SETDB1 SFR1 SFTA2 SHLD2 SHOC2 SINHCAF SLC2A1 SLC31A1 SLC33A1 SLC39A10 SLC4A7 SMS SNAP29 SNRNP48 SOS1 SOX4 SOX9 SPATA31A7 SPINT1
SSR1 SSR2 SSR3 ST3GAL3 STAG2 STAMBP STARD3 STEEP1 STT3A STXBP3 SUMF2 TACC3 TADA2A TAF1D TBL1XR1 TCEANC2 TDG TEAD1 TEAD3 TGFBRAP1 THOC6 TIE1 TIMM8A TIPRL TKT
TMCO6 TMEM165 TMEM53 TMSB10 TMT1A TNPO1 TOX4 TPRKB TRABD2B TRAPPC13 TRIR TSC22D2 TSLIG3B TXNRD1 TYRO3 UAP1 UBA5 UBA6 UBB UBE2G2 UBE2H UBE2J2 UBE2Q1 UFM1 UGP2
UMPS UQCC2 USE1 USP1 USP14 USP17L13 USP18 UTP14A VCL VOPP1 VPS16 VPS36 VPS45 VPS4B VPS52 VPS8 WAPL WDR26 WDR48 WDR73 WDR83OS XPR1 XRCC2 YEATS2 YIPF6
YPEL1 ZC3H13 ZFAND5 ZFC3H1 ZNF273 ZNF479 ZNF691 ZNF705B ZNF771 ZW10 ZZZ3

Gene set: U-BLC1
